RBCK1 (RANBP2-type and C3HC4-type zinc finger containing 1)
Homo sapiens, ChEA3 tissue library, upper GI

Content: genes co-expressed with the factor in samples of this tissue

Co-expressed genes (300):
NELFB, POLRMT, DPP3, LRRC75B, RAB7A, PCK2, AMDHD1, UPF1, SHMT2, RP3-347M6.1, SULF2, ATP6AP1, BCORL1, SPINT1, TMEM270, CCAR2, PRPF19, PPIAL4A, YBX2, ATF4, CHKB, RPS20P24, RINT1, RP11-306I1.1, ESRP2,
RP11-343C2.11, RP11-404O13.4, CFAP144P1, PLCH1, SLC25A6, GATA3, RNF25, RP11-420H19.3, MDFI, LAMA5, HOXD10, RP11-618I10.1, HDAC10, SSR3, AC012671.2, POTEB3, IRAK1, ZXDC, SPR, UBTD1, RP11-467I20.3, ITGB4, TMEM250, PDLIM1, RACGAP1,
PRKAR2B, RP11-241F15.10, AP000275.65, LY6E, SURF4, PCSK9, RPN2, FGFR3, ZFAND3, FAM153A, RAB6C, PRRC2B, SHLD3, RCC2, SPMIP4, TRPV4, GNAS, MOGS, TSSK6, ADM2, SPACA3, NUP58, PCDHGB9P, MTERF2, TRIB3,
ITGB6, RPL37P6, EMX1, CSNK1D, TAGLN2, SRSF2, ZNFX1, SEC16A, COL17A1, FAM238B, MYC, CDC25B, SARS1, CRYBB3, RTCB, EEF1A1P22, RTL6, B4GALT5, BTG3P1, TMED10P2, EIF4A1P2, IFNL1, ADGRG1, CDR2L, ARF3,
PSAT1, SMCR8, ZDHHC1, RP4-734P14.4, RPLP0, SUMF2, FLII, ST6GALNAC2, RP11-146E13.5, CYB5B, ZC3H3, PDK3, ATN1, IFRD2, MMP14, RPS10P20, OASL, SREBF1, TM4SF18, DPP7, PARP12, ALDOA, EIF2S2, AGRN, PTPRF,
AFAP1L1, RP11-216L13.17, POM121, NUDCD2, SLC1A5, FAM120B, HNRNPUL2-BSCL2, BORA, CERT1, RANGAP1, LAMB3, PFN1, TSG101, MTHFD2, GPR137, LGALS3BP, SEC61A1, RP11-274B21.4, ABCA2, WNT10A, ELF4, TPD52L2, MTF1, APEH, MYH9,
RPS4XP23, ZNF687, RP11-500M8.7, FAM53A, SLC25A5, PDIA3, PAX7, ATP1A1, RETSAT, WARS1, CEP55, BCAM, CHAC1, HMGA1, UGT1A3, GEMIN8P4, UBC, RP3-323B6.1, NUMB, ALG1L6P, ATP8A2P3, TVP23C-CDRT4, RP11-761N21.2, ILRUN, ADAP1,
EEF1A1P34, HNRNPAB, KRT87P, EIF4H, NFKB2, TWF1, ITGA3, MARS1, ALDH3A2, H4C12, LPCAT2, RTKN, MNX1, SMARCD2, TP63, DUSP5P1, SPAG5, GJA3, ULBP3, CNKSR1, MROH6, NONO, ZFYVE21, MMP1, MED15,
C19orf25, KRT8P13, PTPN1, ACADVL, LAMP1, CDH3, SLC49A4, SMAD3, KCNJ5-AS1, PARP2, PABPC1, VAX2, STAT6, TP73, ATP1B3, CHMP4B, ATXN2L, PRAG1, AEN, ATIC, EGFR, SORBS3, DDX60, RP1-228P16.1, GPR39,
SLC39A1, MYOF, ENTPD6, ABTB2, ARHGDIA, KRT7, IRX2, CCDC71, ZSCAN18, RP11-262H14.5, TEKTIP1, SNX5, PSME2, KIAA0319L, CYP27A1, RP11-382M14.1, ZNF620, MAP3K11, TEX19, AC018641.7, SLC7A5, PADI3, HNRNPA2B1, C16orf86, TMBIM6,
CLDN1, LAD1, ARHGAP30, SLC25A5P5, GMPR2, TAS2R38, NAA80, COASY, PCED1A, ITGAE, SSTR5, CHTF18, DLST, APMAP, SYPL1, GARS1, IARS2, RP11-434D2.11, XBP1, CENPB, PPAN-P2RY11, ZNF367, RAI1, ASS1, PIEZO1,
UNC13D, SLC3A2, GAPDH, CAPN1, ALDOC, PRNP, FCRL1, MTSS2, SACK1H, BNIP3P11, ADAR, P4HB, EIF2S2P4, TP53TG5, HNRNPA1P26, PLAU, GAPDHP62, CHP1, VSTM5, PITRM1, TIGD3, SCD, RHBDF2, NQO1, AARS1
